disease of metabolism
Homo sapiens, Harmonizome dataset DISEASES Text-mining Gene-Disease Association Evidence Scores

A disease that involving errors in metabolic processes of building or degradation of molecules. (Human Disease Ontology, DOID_0014667)

Set type: disease
Association: gene-disease associations from automated text-mining of biomedical literature
Measurement: association by text-mining

Genes (1643):
INS, GCG, ALB, PTH, LEP, INSR, CRP, ACE, DPP4, HFE, PPARG, APOB, IGF1, GCK, GAD2, GBA1, IAPP, IRS1, PAH, TF, PRL, AKR1B1, TTR, FTL, FTH1,
PTHLH, SST, SOD2, GIP, POMC, PPARA, KCNJ11, RETN, AKT1, COG2, HBA1, HBA2, CAT, SLC2A2, G6PC1, ALPL, ALPP, ALPG, LPL, APOA1, ATP7A, GLP1R, TCF7L2, ABCC8, NOS3,
GOT2, DNAH8, GPX1, IL6, MTHFR, REN, TNF, GPX5, GPX4, GHRL, CP, FGF23, GLA, HNF1A, PYGM, ATP7B, APOE, G6PD, PTPN1, HAMP, LPA, B2M, SREBF1, LAD1, IRS2,
PPY, GOT1, PYGL, PYGB, IDUA, SERPINE1, GAA, DECR1, IDS, CD4, CBLIF, TCF7, GALT, ARSA, SLC30A8, CALCA, CBS, UCP2, LEPR, UGT1A1, MGAM, HK1, CASR, TRH, GGT1,
HEXA, SHBG, USF1, HPRT1, IGFBP1, FTO, HMBS, HLA-DQB1, CLN3, BGLAP, ICAM1, NPY, RBP4, F2, SLC3A1, GAST, MMD, CST3, GLS2, IL1B, SAA1, UCP1, GLB1, NAMPT, FASN,
CAPN10, TGFB1, CSN1S1, TFR2, FOXO1, FECH, CCL2, AGER, SIRT1, TFRC, ABCA1, UGT1A6, IGFBP3, HJV, PHEX, LYZ, LCT, VDR, ADRB3, HLA-DRB1, CDKAL1, ALDH5A1, UROD, GALNS, CASP3,
LDLR, HNF4A, GHRH, MTOR, HLA-DQA1, MC4R, FGF21, SLC2A1, CD79A, APOC3, PFKM, VCAM1, GCGR, GUSB, NPC1, FN1, HNF1B, DHCR7, APOA2, SMPD1, VWF, HLA-C, UCP3, PYY, PTPN3,
GALC, HLA-DQB3, SCD, FAH, NEUROG3, OGT, HHEX, PTPRN, FBP1, PC, PKM, AGA, CD36, PTPRD, MTTP, PLG, ARSB, PTPN12, IGF2BP2, GNRH1, MMUT, AGXT, PDX1, FFAR1, LIPE,
PPT1, GNAS, NAGLU, HSD11B1, HMX1, ADIPOR1, FOXM1, PPARGC1A, HEXB, SLC7A9, PNPLA3, OTC, SCARB1, SERPINC1, PAX4, GSR, PKLR, PON1, SGSH, SELE, NR3C1, CHIT1, G6PC2, IGF2, APCS,
EDN1, PTPN11, JUN, ARSH, AGT, CTLA4, MCOLN1, FABP4, ADIPOR2, AHSG, SCARB2, NEUROD1, BTD, FOXP3, WFS1, CETP, HGD, PPOX, PLAT, SLC30A10, F3, MTNR1B, TPP1, KNG1, F5,
CRH, CS, SURF1, SLC37A4, SAA2, HPR, HMGCR, HP, CCK, NIT1, NPPA, PTPN22, GALK1, HLA-A, MLXIPL, VEGFA, KL, POLG, ATIC, CTNS, GPR119, LCAT, MTR, TXNIP, PLIN1,
NPC2, CYP27A1, AGRP, PNPLA2, NR1H4, CCN2, SLC40A1, AVP, CPOX, TLR4, NPS, F7, PTS, GH1, GSN, HMOX1, GGT2P, GAD1, SERPINA12, MVK, ENPP1, CABIN1, PMM2, SUMO4, CLN6,
HLA-B, TNFRSF11B, INSM2, MMP9, ALLC, HLA-DQA2, SELP, AOC3, FBXL20, M6PR, GLS, CYP2E1, FABP2, PCK1, CLN5, SOCS3, GCKR, ACP3, MAPK8, SORD, ZDHHC23, CYP27B1, TKT, MEFV, MAN2B1,
NR3C2, NOX4, SPP1, PCCB, EIF2AK3, BAX, NPHS1, UGT1A5, GSTA4, XBP1, NGF, GSTA1, GSTA2, SULT2A1, TMPRSS6, GSTA3, GIPR, UGT1A4, TAP1, LAMP2, SCN4A, HLCS, PPARD, ACE2, GHR,
MMP2, UGT1A7, MANBA, AGL, AOC2, STAP2, KCNQ1, CPT1A, QDPR, UGT1A9, HK2, UGT1A10, UMOD, PDE5A, FADS1, CD40LG, UGT1A8, SREBF2, DLL1, APOA5, SLC35A2, PARP1, DGAT1, IGF1R, RARRES2,
TAC1, CLDN16, MGP, IDE, PRG4, STAT3, PROS1, SERPINA1, CNR1, HADH, HSD11B2, PNLIP, ATP4A, GAL, GPR83, GLO1, ATP12A, SLC2A9, GLUD1, MEN1, UGCG, TWNK, ATF6, UROS, FOXA2,
SLC11A2, PTGS2, AKT2, PCSK9, AGTR1, TNNT2, IL1RN, VIP, PCSK1, FFAR4, UGT1A3, TG, ETV3, FOS, SIRT2, CTSA, SIRT3, ISL1, GALE, PSAP, GNPAT, F8, ALAD, BDNF, CLCN5,
CYBA, PPIG, GALNT3, IGFBP2, HSPD1, ADCY2, DDIT3, TFAM, IFIH1, ITGA2B, LIPC, PDHA1, BHMT, THBD, CYGB, TPO, ATOX1, APP, FGD1, ATF4, GBE1, CYP7A1, ECM1, HADHA, ITLN1,
NKX2-2, PIK3C2A, FGF1, ATP6AP2, IL10, GAPDH, CD34, ASL, TXN, SLC12A3, PRRC2A, TH, JAZF1, GLIS3, IL2, LGALS1, ACACB, MAFA, ARL6IP5, ELANE, GPBAR1, AFP, ACACA, ABCC2, DPP8,
GLDC, PER2, PPBP, MLX, CBL, PER1, MPO, ERN1, CSH2, CSH1, FADS2, CALM1, PLA2G1B, PLTP, SLC34A3, ACLY, BCHE, SCN2A, SLC39A4, EMP1, TIMP1, CALM3, GNPTAB, CALM2, IL18,
ASAH1, SLC5A2, MMAA, VPREB1, STK38, SIRT6, CD68, LPIN1, L2HGDH, PEX1, NUDT3, MMACHC, CREB1, MEPE, FURIN, NLRP3, PCCA, GC, MPIG6B, KCNJ1, HMGB1, INPPL1, THADA, NPPB, STX16,
ALAS1, SLC2A4, CHGA, SLC22A12, HRAS, SLC34A1, AMY2A, STK11, MBOAT4, SIRT4, NOS2, IL2RA, ADM, SMUG1, DNTT, CLN8, ANXA5, SLC5A11, GHSR, SLCO1B1, KCNJ12, CXCL10, NR0B2, SLC19A2, ACADVL,
GIMAP5, ITGAM, CD40, SLC27A1, TLR2, CTSD, HMGCL, PHKA2, ACHE, PHYH, TAT, SH2B1, PFKFB3, MME, TSPAN8, SIRT7, SRC, TNFRSF1A, CACNA1S, FGF2, DPP9, LCN2, ICA1, CYP2B6, GM2A,
PGF, MUL1, TCN2, SIRT5, PCNA, OGDH, OLR1, MPV17, MYD88, CARD17P, ACTG1, FASLG, DSE, APRT, ATP11A, ABHD5, ACTB, SGK1, ESR1, MAPK3, EXOSC4, ST3GAL4, CYP2C9, EDNRA, NAGA,
UTS2, TP53, GK, FOXP2, HCRT, SOX13, PCK2, CDC123, CPT2, SLC25A17, ALMS1, RPS6KB1, DDOST, MSTN, NDUFS4, MYDGF, LBR, GCH1, NPTX2, APOC2, CPE, DBH, CIDEC, DGAT2, ASS1,
NR1I3, MDH2, CRTC2, IL1A, OCLN, AQP2, H6PD, PTPN2, IL4, MICA, ABCG1, IVD, PLA2G7, GGCT, NT5E, HSPA4, TNFRSF1B, NFE2L2, INSIG2, CFD, GRHPR, CTSB, JAK2, TSPO, CISD1,
HLA-DRB5, SLC25A4, TRIB3, MDH1, HEPH, AGPAT2, CNDP1, ABAT, MB, MC3R, ACO2, CA2, LMNA, HLA-E, NFIA, PEX2, LDB3, EIF2S1, GYS1, NR1H3, PTEN, ADAMTS9, CYP3A4, AIRE, HLA-DRB4,
ACOX1, AMH, GSK3B, ETFA, NOX1, CYP24A1, GANC, CAV1, PON2, ANGPTL4, NPR1, HEXD, MLYCD, NTS, ACADS, ADA, PLIN2, HGSNAT, GUCY2C, LOX, PTF1A, TGM4, XDH, SLC6A19, BTC,
TNNI3, GNA11, APOA4, CLCNKB, NPC1L1, SLC22A5, OR10A4, LTF, MFSD8, STC1, THBS1, AMPD1, ADCYAP1, RUNX2, FFAR2, DRD2, SERPINF2, CXCL8, KLF11, MLN, SPTA1, GNPTG, GNA15, MMAB, CD44,
VASP, SELENOS, MIF, TREH, RAC1, HAND2, GLUL, PEMT, CD1D, SDC2, RAC3, ADRA1D, SLC16A1, GJA1, GSS, PLN, CDIPT, ALG6, ASRGL1, CALB1, HIF1A, MPI, HAL, GRP, CAMK1D,
STAT1, ADRB2, LAP3, CASP9, CTSS, NFIB, IARS1, EPO, CD80, EPHX2, SCO2, CRAT, FBL, HPD, SMAD2, ABCG2, MTRR, IKBKB, CCR2, LRP2, CYBRD1, PREPL, GAMT, TRPV1, CHKB,
EDA, CTH, IGF2R, SERPINA6, OR10T2, NDUFS7, TXNL4B, FN3K, BSCL2, KRT18, GPD2, EIF4EBP1, OR4F29, PCSK2, CRY1, GNB3, PRLR, TRPV5, CYP11B2, PPP1R12A, FBLL1, CLEC16A, NOTCH2NLA, HLA-DMA, GRB14,
RPS6, CYP1A2, ADIPOQ, LAMP1, FNDC5, SKAP2, CEL, PLAGL1, ANGPT1, AMBP, APOM, ALAS2, TBC1D4, LTA, ATP1A1, MAT1A, RAPGEF4, ANGPTL3, HMGA2, KDR, NFKBIA, ACSL1, FLT1, KCNJ8, UGP2,
TFPI, TMEM70, ACADM, HSPA5, GCLC, SLC12A1, KLK3, CARTPT, BCKDHB, FAM3B, KCNMA1, BMP2, BCKDHA, ABO, CORT, SUMF1, GANAB, AHR, C3, OR10K2, MMP1, STX4, SUCLG1, DLK1, LRBA,
PEX6, HAO2, FBXO32, NFAT5, STYX, NES, GCDH, CSN2, NAGS, ZFP57, PDGFB, FLNA, MFN2, CLTRN, HLA-DPB1, PEX16, CXCL12, SUOX, FGF19, SELL, PSEN1, TMEM18, NFIC, HPX, SUCLA2,
ABCG8, ACADL, NFIX, OXCT1, SYP, CYP2C8, PF4, PDE3B, ABCD1, FXN, CFTR, HSD17B4, ABCG5, SLC25A20, DPT, SI, BMP7, S100B, SLC2A6, GPANK1, PEX12, NDUFA1, HMGA1, H3-7, GYG1,
OGA, CLDN19, MAPK9, TCN1, ATF3, BCS1L, ETFDH, GNPDA2, COMMD1, CD19, P4HB, LYPLAL1, NPHS2, GPI, DLD, RHCG, TIMP2, H3-3B, H3-3A, SLC5A1, SLC2A5, POLG2, F9, IFNA1, COL6A1,
LOXL2, RNASEH2A, CELA1, SERPINB1, CRY2, TBC1D1, CHD1L, SLC1A5, PAX6, STXBP3, PER3, SLC27A4, NNT, TRIM37, PHGDH, HLA-F, HCG4P11, INSIG1, CCL3, CASP8, IDH2, CAMKK2, ACAT1, CREM, HAO1,
MIOX, THY1, FABP3, TJP1, ACP1, PDLIM1, SDS, BBS2, PPARGC1B, GYS2, CNOT2, CD38, SPINK1, KCNAB2, PTH1R, ABCC4, SLC17A5, CD86, PRF1, TES, BMP6, BDKRB1, CELA3B, CHAT, CDK5,
CUBN, C4A, GJD2, DAXX, CPB2, PSMD9, KHK, SLC22A2, DUOX1, CCR5, TNFSF11, HSD3B1, ITGA2, EPHA4, ADRA2A, SLC47A1, CDKN2B, ALDH2, CCND1, C2CD4B, PPP1R3A, CD59, DGUOK, HBD, FUCA1,
CD5, CSF2, PAPPA, GRB10, GNMT, NRF1, NKX6-1, SOST, MAPK14, AHCY, ADCY5, DMRTA1, B3GAT2, ATG7, CNTN5, SEC16B, BACE1, DUOX2, ITM2B, SOX17, DCN, STX8, ATP2A2, ENO2, CYP2C19,
NT5C1A, GPX3, SLC2A12, ATP6V1B1, CCL18, GFAP, ERAS, HTR1A, ANGPT2, NTF3, MNX1, RPTOR, BDH1, CLOCK, TDO2, CYP2D7, RET, IMMT, KIF11, GDF15, KLK1, NEGR1, RAPGEF1, PHKB, PRPS1,
CCKAR, NDUFS3, D2HGDH, SLC9A1, ARG1, GPR39, NLRP10, NOTCH2, ROCK1, AR, SOD3, CYP2D6, PDHX, NR1I2, AAAS, SLC2A8, APPL1, PEX13, GRB2, NDUFS8, AQP7, OMA1, TPH1, GNS, DMP1,
LRSAM1, ELMO1, SORBS1, SIM1, PTPA, ROCK1P1, SLC5A4, PTMS, ELP1, SCCPDH, TALDO1, ENSA, IGLV7-43, DUSP9, SEPTIN3, SLC25A15, GSTZ1, PI3, PEX26, PTGS1, CXCL9, HMOX2, HBB, CISH, LCK,
GSTM1, PRSS1, ABCB11, SLC22A1, HSP90AA1, KCTD15, BCL2L1, DGKB, PGK1, ACAA1, CEBPB, TRPM6, HPSE, DLX3, RHBG, SLC18A2, GJA4, GATM, SLC26A1, MAPT, UBASH3A, OR10K1, ADSL, GNB1, SELENBP1,
SLC16A7, MAF, CCL5, SH2B3, FBN2, NDUFV1, ELOVL6, FFAR3, ACOT7, SIK2, HMGCS2, MAG, BCL2L11, F2R, KMT2A, PEX3, SLC29A3, PRPS2, SLC25A19, COL1A2, PRDM16, SMAD3, PTGIR, DDC, SOCS1,
CD276, LDHA, PROM1, MMADHC, BRS3, KCNJ2, DPAGT1, GSK3A, LIPG, PIK3CB, PYCR1, BMP4, FOXO6, GPAM, CDH5, MBTPS1, GSTM2, REL, BCKDK, TNFSF10, CTSC, TFAP2B, NUDT10, RDH11, PANK1,
ESRRA, XPNPEP1, ME1, HMG20A, MEGF6, DDAH1, NOTCH1, PGAM2, SPARC, LGALS3, MOGAT1, TRAC, ODC1, SHH, PCLAF, HAGH, SMAD7, ABCD3, HDAC9, SLC6A7, COASY, RYR2, GNAT3, SLC43A2, MCCC1,
PHKG2, PGM1, CADM1, BECN1, PTGDS, SCNN1G, HAVCR1, POR, IGLV2-8, PRKAG2, SLC26A6, AGMO, CD163, ABCC3, TNS1, NCR3, EGR1, GAN, SDF4, CMA1, ESAM, ARHGEF12, PRSS21, SCG5, SORT1,
SAMD9, SLC25A13, S100G, SLC22A6, PIGA, GPR84, SRY, GFPT1, BMAL1, PHKA1, PPM1K, FHL1, RFX6, RHCE, PLIN5, MTCH2, NOS1, BGN, SP1, SNAP23, CYP21A2, ANG, LIPA, F12, CA1,
UNC13B, TRDN, NPEPPS, UTS2R, PREP, COQ9, HSP90B1, GFPT2, IGFBP5, PUS1, HBEGF, SERPINA10, DNAJC5, UGGT1, TRPV6, USF2, NSF, CAMK2G, PEX10, CFB, NDUFB6, PDHB, NIN, KEAP1, SP6,
PPAN, MARS1, MRC1, ARSL, SPR, FOXO3, PTPRN2, SLC2A10, CD63, ERP44, GBA2, PTPN5, PIDD1, PCBD1, CIDEB, ROCK2, SLC26A3, AQP9, AP2S1, RHD, MARK3, OPLAH, SLC20A2, OPRM1, ENHO,
ADAM17, PRDX5, PRKAA2, BSND, KCNE1, ARRB1, APOH, ALDH6A1, C2CD4A, INSC, SC5D, CDKN1C, CANX, PSMC6, AIF1, COMT, EGFR, CPS1, SERPIND1, NEU3, SLC19A3, NELFCD, WRN, NOVA2, ARSD,
TGFBI, DPYD, MCM8, NUTM1, APOD, CAMKMT, SLCO1B3, NR1H2, PMM1, CYP17A1, WNK1, PIPOX, AFF2, MOGAT2, IFNG, SLC10A2, TLR3, CDC73, ACMSD, NGFR, FAM20C, S100A8, MGAT4C, MADCAM1, MMP3,
WAPL, TRPC6, SLC5A8, GSTT4, RXRA, GSTT1, CHRFAM7A, VKORC1, LRP6, SLC22A8, ITGAL, APLNR, CLU, SFRP4, WDFY2, KNTC1, ITGB3, NCAM1, FADS3, CCL4, SERPINA7, PRNP, BCL2, OPA1, CES1,
ACAP3, SYNPO, ESR2, FAIM2, TTPA, STAR, CRYZ, RGN, PEX14, SRR, WNK4, LGALS4, PON3, PLEK, ECI1, CDKN2A, MBP, MN1, NDUFA5, PTGIS, IL7R, ABCC1, ACAA2, KIR2DL3, PPP1R3B,
SLC60A2, PEA15, YY1, SLITRK1, SCP2, SLC29A1, NT5C2, CD320, SUCLG2, NGDN, FBLIM1, NLRP12, MRPS7, CYP2R1, IL6R, ADO, SLC4A4, SEBOX, SLC27A5, NDUFS2, DDAH2, SOX9, BDKRB2, ABCB1, SYTL4,
FDFT1, ATP5PO, PAPSS1, PRDX4, IL31RA, ME2, MMP14, AIFM1, OCRL, BBS4, AFG2A, ELOVL2, ELOVL1, SLC30A4, SMPD2, NMB, APEH, WT1, CXCR3, CMKLR1, COX4I1, RNLS, EEF1A1P6, TIMP4, CALCR,
HAND1, MCOLN3, CD1C, ADORA1, CEP104, CALR, FOXC2, SLC4A1, CNTF, COX10, ARHGEF11, TMBIM4, SP7, CYB5A, F10, CDAN1, STAT5B, HSH2D, LRPPRC, LARS1, SRI, FRMD3, STAT4, ARHGEF16, GATA4,
KLKB1, RRM2B, GPLD1, BPGM, PIK3R1, RRAD, UNC13A, ALDOB, TRIB1, PROC, LST1, SLC3A2, KLHL17, WDR20, CXCL1, PNP, HPGDS, COX5A, DNM1L, EXT2, FUCA2, HYOU1, ARSG, DPP7, S100A9,
STS, FLAD1, ANK1, GALP, HCAR2, CAMP, PNMT, SCO1, MCOLN2, SLC9A3, MC2R, CD69, FYN, UBE2D1, CAST, CLDN5, SHPK, IRF1, OAT, FN3KRP, PPM1B, MCEE, ARAP1, PSPH, SIRPA,
BBX, KIR2DL1, XPO4, HDC, PDSS1, UCN, OSMR, CDKN1A, COG1, FUT2, CCND2, TSC2, PGAM1, ADRB1, ADD1, AANAT, LNPEP, KCNJ3, MIXL1, ACSS2, GLP2R, SERAC1, ATM, ANPEP, CSN3,
CLCN6, GZMM, SLC6A4, ADAM30, TPI1, SLC11A1, ERCC6L, MYH6, SERPINA4, DCAF17, SLC30A5, PRKN, GPRC6A, PDCD1, SPATA21, CSTB, APOC1, SLC39A1, CDK4, UGT2A3, EEF1A1, LRP5, TBX21, PPP4C, COG7,
CAVIN1, MEMO1, SLC5A7, SEM1, HSPA8, DKK1, RELA, PLEKHN1, ANXA2, RICTOR, CHAD, NLRP1, CR1, CKM, CYBB, FOXO4, PHYHIP, ATP2A1, NPY2R, APOL1, NPPC, TNFSF13B, KCNJ10, FGFR1, CTSL,
PZP, LIAS, WDR11, C5AR2, PPP1R3C, HBE1, PROP1, STXBP1, AP3S2, GPIHBP1, PRSS16, EFS, TBX1, HOGA1, NR2C2, SLC35C1, PDYN, RIPK4, FBN1, NANOG, PTOV1, TGM2, TMPRSS15, TFCP2, MT-ATP8,
SPSB1, THUMPD1, GAP43, ERBB2, MRAP, A1BG, GZMB, ANGPTL6, PTPRC, PRPS1L1, CKAP5, PFKFB2, KLF2, OR6B2, PLIN3, NDUFS1, NOS1AP, PIK3CG
